Organism: Homo sapiens
Source: CellMarker 2.0
Tissue: Liver
Condition: Intrahepatic cholangiocarcinoma

Marker genes (1):
- POSTN (periostin): experiment (PMID 34971568)

Cell type: Fibroblast, Liver, Intrahepatic cholangiocarcinoma
Cell Ontology: CL:0000057
Papers: Proteogenomic characterization identifies clinically relevant subgroups of intrahepatic cholangiocarcinoma. Cancer cell 2022 (PMID 34971568)
